Organism: Candida tropicalis MYA-3404
Source: Gene Ontology annotations
Aspect: molecular function
Evidence codes: IEA electronic annotation

Genes annotated directly (1):
- CTRG_02606 (pleiotropic drug resistance family ABC transporter): enables, IEA

Further genes annotated to more specific terms (1):
CTRG_00286

GO term: aminophospholipid flippase activity
Enables the transfer of aminophospholipids from the exoplasmic to the cytosolic leaflet of a membrane, using energy from the hydrolysis of ATP. Aminophospholipids contain phosphoric acid as a mono- or diester and an amino (NH2) group.
Identifier: GO:0015247
Parent terms: is a flippase activity
Child terms with annotated genes: phosphatidylserine flippase activity (1)
